# gaba receptor complex

Organism: Homo sapiens
Source: Harmonizome dataset GO Cellular Component Annotations 2015
Set type: cellular component

A protein complex which is capable of GABA receptor activity. Upon binding of gamma-aminobutyric acid (GABA) it transmits the signal from one side of the membrane to the other to initiate a change in cell activity. Major inhibitory receptor in vertebrate brain. Also found in other vertebrate tissues, invertebrates and possibly in plants. Effective benzodiazepine receptor. (Gene Ontology, GO_1902710)

Genes (5):
GABRA1, GABRB1, GABRB2, GABRB3, GABRG2

Link: http://amigo.geneontology.org/amigo/term/GO:1902710
